Organism: Mus musculus
Source: Gene Ontology annotations
Aspect: biological process
Evidence codes: IMP mutant phenotype

Genes annotated directly (1):
- Gfi1 (growth factor independent 1 transcription repressor): acts upstream of or within, IMP (negatively regulates cell fate specification) PMID:16230531

Further genes annotated to more specific terms (5):
- Nanog (Nanog homeobox)
- Sfrp2 (secreted frizzled-related protein 2)
- Dkk1 (dickkopf WNT signaling pathway inhibitor 1)
- Mesp1 (mesoderm posterior 1)
- Fzd7 (frizzled class receptor 7)

GO term: negative regulation of cell fate specification
Any process that restricts, stops or prevents a cell from adopting a specific cell fate.
Identifier: GO:0009996
Synonyms: down regulation of cell fate specification; down-regulation of cell fate specification; downregulation of cell fate specification; suppression of cell fate
Parent terms: is a negative regulation of cell fate commitment; is a regulation of cell fate specification
Regulates: negatively regulates cell fate specification
Child terms with annotated genes: negative regulation of mesodermal cell fate specification (3); negative regulation of endodermal cell fate specification (2); negative regulation of ectodermal cell fate specification (1)
